# Starch and Sucrose Metabolism

Organism: Rattus norvegicus
Source: SMPDB, Enrichment Map gene sets
Note: members projected from human orthologs

Genes (3):
- Gpi (glucose-6-phosphate isomerase)
- Gusb (glucuronidase, beta)
- Ugt8 (UDP glycosyltransferase 8)

Identifier: SMP0063673
